Organism: Homo sapiens
Source: Enrichr library Rummagene signatures
Set type: gene sets mined from supplementary tables of open-access papers
Resource: https://rummagene.com/

Labelled down (67):
- PPA1 (inorganic pyrophosphatase 1)
- RGMA (repulsive guidance molecule BMP co-receptor a)
- SCARB2 (scavenger receptor class B member 2)
- FSCN1 (fascin actin-bundling protein 1)
- SLC25A3 (solute carrier family 25 member 3)
- AUTS2 (activator of transcription and developmental regulator AUTS2)
- COL1A1 (collagen type I alpha 1 chain)
- MAPRE1 (microtubule associated protein RP/EB family member 1)
- GNAS (GNAS complex locus)
- USP9X (ubiquitin specific peptidase 9 X-linked)
- ZDHHC9 (zDHHC palmitoyltransferase 9)
- SOD1 (superoxide dismutase 1)
- ID2 (inhibitor of DNA binding 2)
- ZIC3 (Zic family zinc finger 3)
- MACROH2A2 (macroH2A.2 histone)
- SNX3 (sorting nexin 3)
- FOS (Fos proto-oncogene, AP-1 transcription factor subunit)
- WLS (Wnt ligand secretion mediator)
- PCDH18 (protocadherin 18)
- GJA1 (gap junction protein alpha 1)
- SIAH1 (siah E3 ubiquitin protein ligase 1)
- UBE3C (ubiquitin protein ligase E3C)
- CCN2 (cellular communication network factor 2)
- PFN2 (profilin 2)
- YWHAH (tyrosine 3-monooxygenase/tryptophan 5-monooxygenase activation protein eta)
- IGF2R (insulin like growth factor 2 receptor)
- COL1A2 (collagen type I alpha 2 chain)
- SH3KBP1 (SH3 domain containing kinase binding protein 1)
- CNTNAP2 (contactin associated protein 2)
- CLIP3 (CAP-Gly domain containing linker protein 3)
- HNRNPK (heterogeneous nuclear ribonucleoprotein K)
- ACTG1 (actin gamma 1)
- IGFBP5 (insulin like growth factor binding protein 5)
- LAMP2 (lysosome associated membrane protein 2)
- PPP1CC (protein phosphatase 1 catalytic subunit gamma)
- PDLIM1 (PDZ and LIM domain 1)
- S100A10 (S100 calcium binding protein A10)
- TEK (TEK receptor tyrosine kinase)
- BASP1 (brain abundant membrane attached signal protein 1)
- IRX2 (iroquois homeobox 2)
- CEBPZ (CCAAT enhancer binding protein zeta)
- ALDOA (aldolase, fructose-bisphosphate A)
- PIK3R2 (phosphoinositide-3-kinase regulatory subunit 2)
- NUAK1 (NUAK family kinase 1)
- COL4A1 (collagen type IV alpha 1 chain)
- FKBP1C (FKBP prolyl isomerase family member 1C)
- LDHA (lactate dehydrogenase A)
- KLF11 (KLF transcription factor 11)
- PRKCB (protein kinase C beta)
- EFNB2 (ephrin B2)
- TMSB4X (thymosin beta 4 X-linked)
- JAM3 (junctional adhesion molecule 3)
- FKBP1A (FKBP prolyl isomerase 1A)
- ALPL (alkaline phosphatase, biomineralization associated)
- PLS3 (plastin 3)
- BCL2L1 (BCL2 like 1)
- EGR2 (early growth response 2)
- CIRBP (cold inducible RNA binding protein)
- FOSB (FosB proto-oncogene, AP-1 transcription factor subunit)
- F2R (coagulation factor II thrombin receptor)
- SMS (spermine synthase)
- SERPINE2 (serpin family E member 2)
- YWHAB (tyrosine 3-monooxygenase/tryptophan 5-monooxygenase activation protein beta)
- XPNPEP1 (X-prolyl aminopeptidase 1)
- MORF4L2 (mortality factor 4 like 2)
- MARCKS (myristoylated alanine rich protein kinase C substrate)
- SKP2 (S-phase kinase associated protein 2)

Gene list: PMC7333460-Table 4.xlsx-miRNA NS down-Gene
Study: PMC7333460
